Organism: Homo sapiens
Source: Comparative Toxicogenomics Database

Marker or mechanism genes (50):
- A2M (alpha-2-macroglobulin): PMID 2475424
- ACE (angiotensin I converting enzyme): PMID 18702808
- ADGRE5 (adhesion G protein-coupled receptor E5): PMID 21602193
- ADRA2B (adrenoceptor alpha 2B): PMID 20729197
- ADRB2 (adrenoceptor beta 2): PMID 11436944
- AFF4 (ALF transcription elongation factor 4): PMID 25730767
- BST1 (bone marrow stromal cell antigen 1): PMID 21602193
- CCN2 (cellular communication network factor 2): PMID 20939759, 21258935
- CLEC4D (C-type lectin domain family 4 member D): PMID 21602193
- CLEC4E (C-type lectin domain family 4 member E): PMID 21602193
- CRISPLD2 (cysteine rich secretory protein LCCL domain containing 2): PMID 21069352
- FOXA2 (forkhead box A2): PMID 16863852
- GSTO1 (glutathione S-transferase omega 1): PMID 22293942
- HARS1 (histidyl-tRNA synthetase 1): PMID 23256773
- HIF1A (hypoxia inducible factor 1 subunit alpha): PMID 20152896
- IGF1R (insulin like growth factor 1 receptor): PMID 20620343, 21433279
- IGF2R (insulin like growth factor 2 receptor): PMID 20620343, 21433279
- IL13 (interleukin 13): PMID 22355542
- INSR (insulin receptor): PMID 20438933, 21433279
- IRX1 (iroquois homeobox 1): PMID 21238641
- IRX2 (iroquois homeobox 2): PMID 21238641
- IRX3 (iroquois homeobox 3): PMID 21238641
- IRX5 (iroquois homeobox 5): PMID 21238641
- KIT (KIT proto-oncogene, receptor tyrosine kinase): PMID 21471107
- KLF2 (KLF transcription factor 2): PMID 21053160
- LDHC (lactate dehydrogenase C): PMID 21602193
- MMP8 (matrix metallopeptidase 8): PMID 21602193
- MPO (myeloperoxidase): PMID 23451061
- NFE2L2 (NFE2 like bZIP transcription factor 2): PMID 39038764
- NKX2-1 (NK2 homeobox 1): PMID 16863852
- PCSK5 (proprotein convertase subtilisin/kexin type 5): PMID 18519639
- PDGFA (platelet derived growth factor subunit A): PMID 20920717
- PDGFRA (platelet derived growth factor receptor alpha): PMID 20920717
- PIRA2: PMID 21602193
- PRKDC (protein kinase, DNA-activated, catalytic subunit): PMID 17200189
- PTGS2 (prostaglandin-endoperoxide synthase 2): PMID 19084589
- PTH1R (parathyroid hormone 1 receptor): PMID 20857298
- PTHLH (parathyroid hormone like hormone): PMID 20857298
- SCGB1A1 (secretoglobin family 1A member 1): PMID 16052892
- SCNN1A (sodium channel epithelial 1 subunit alpha): PMID 15077107, 19462466
- SCNN1B (sodium channel epithelial 1 subunit beta): PMID 16207733
- SERPINA1 (serpin family A member 1): PMID 17659342
- SFTPB (surfactant protein B): PMID 16863852
- SOD2 (superoxide dismutase 2): PMID 8063194
- SPRY2 (sprouty RTK signaling antagonist 2): PMID 24210189
- STRA6 (signaling receptor and transporter of retinol STRA6): PMID 17273977
- TGFB1 (transforming growth factor beta 1): PMID 11472967
- THAS (thoracoabdominal syndrome): PMID 2139758
- TNF (tumor necrosis factor): PMID 11472967
- VEGFA (vascular endothelial growth factor A): PMID 23618901

Therapeutic target genes (2):
- UCN3 (urocortin 3): PMID 16855006
- CRHR2 (corticotropin releasing hormone receptor 2): PMID 16855006

Disease: Lung Diseases
Identifier: MESH:D008171
